GOBP_GLYCOLYTIC_PROCESS_THROUGH_FRUCTOSE_6_PHOSPHATE
Homo sapiens, MSigDB 2026.2.Hs, GO biological process

glycolytic process through fructose-6-phosphate

Exact source: GO:0061615

Members (29):
ADPGK, ALDOA, ALDOB, ALDOC, ENO1, ENO2, ENO3, FOXK1, FOXK2, GAPDH, GAPDHS, GCK, GPI, HK1, HK2, HK3, PFKFB1, PFKL, PFKM, PFKP, PGAM1, PGAM2, PGAM4, PGK1, PKLR,
PKM, PPP2CA, PRKACA, TPI1
